Organism: Homo sapiens
Source: Harmonizome dataset DisGeNET Gene-Disease Associations
Set type: disease
Association: gene-disease associations curated from genetic association studies
Measurement: genetic association by data aggregation from genome-wide association and other genetic association studies

Genes (20):
ALDH18A1, ALS2, C9orf72, CHCHD10, ERLIN2, FUS, GBE1, IFIH1, MATR3, POLR3A, POLR3B, SETX, SIGMAR1, SPG11, SPG7, SQSTM1, TARDBP, TBK1, TYROBP, VCP

Gene set: Abnormal Upper Motor Neuron Morphology
Any structural anomaly that affects the upper motor neuron. (Human Phenotype Ontology, HP_0002127)
Link: https://www.disgenet.org/browser/0/1/0/C4025723
